induces
Homo sapiens, Harmonizome dataset GeneRIF Biological Term Annotations

Set type: biological term
Association: gene-biological term associations from literature-supported statements describing functions of genes
Measurement: association by literature curation

Genes (2003):
TSG101, DYRK1A, EEF2K, TNFRSF10B, RAB27A, PRKAB1, ARRB1, MAP3K20, IRF5, TNFRSF6B, TOP2B, TGFB2, NOX1, TACR1, SLC7A11, TNFRSF1A, PLA2G2A, CHI3L1, EPO, PLCG1, PDCD1LG2, ALB, DEPTOR, ZEB2, FADD,
TDRD1, GLI2, LASP1, TP73, DUOX1, BCAP31, SLC2A1, BAIAP2, TRPC6, TNFRSF8, SERPINB2, COL2A1, MIR124-1, DNAJB6, NIN, KAT6A, FANCD2, BMP2, IDH1, PIM1, STAT3, JAG1, MST1, DAP3, TGM2,
DEFA5, CDC42, GDF6, PCDH10, NKRF, HCLS1, S100B, GRAMD4, COL1A1, IL15, NPHP1, CD207, RGS17, CYSLTR2, BCR, CXCL12, PPT1, TBXA2R, PRKN, IVL, KLF8, CHKA, PIKFYVE, FOXO3, LETMD1,
PLA2G10, KLRF1, DIDO1, SNCG, CR1, FLG, GTF2A1, TNFRSF1B, IL7, MICB, MIR9-2, MTOR, PAX6, PSEN1, SMAD3, MIR30C1, LGALS4, CHEK1, DTL, RUNX3, CHUK, PPIB, SOX17, MIR214, MIR7-2,
ACTR2, FCGR2B, ATG5, ERG, NAIF1, EFNB1, ZP3, PANX1, BNC1, CCL17, PLA2G3, MIR200C, RASSF1, ARHGDIA, CDK6, BCL2L11, ACAN, CD93, SSTR2, ITGAL, SSX1, SMAD7, LRRC32, RAB5A, STATH,
IL25, SEMA4D, FDX1, CTNNB1, LGALS9, SPN, CDK9, PSMD10, TERF1, CLTCL1, TERT, ITGA9, DLL1, PTGER1, VIM, ESR2, PRKCE, SP1, LATS2, JAG2, MYL2, SLC22A13, ABCB1, BGLAP, CTCFL,
AGO2, PTTG1, SGPL1, SIK1, ARID3B, VEGFC, CXCL5, NUMA1, HMGB1, MIR200B, SMPD1, DCLK1, MFN2, FOXA1, SELPLG, MC1R, BCL2L2, SMYD3, IDE, CD300C, APOBEC3G, ANXA3, MIR23A, MCAM, TRIM8,
TSPYL2, ALKBH3, BRCA1, DUSP1, PPARG, VDAC1, APOC2, FGF4, SPAST, MAPK1, RETN, SEMA3B, S100A14, MIR24-2, CDH17, CPEB1, ALOX15B, ITGA2, HSP90B1, BIK, NPPC, PDGFD, YAP1, GKN1, PPBP,
SMARCB1, CLDN5, NCOR2, PTP4A3, MIR215, TEAD1, LGALS1, TLR7, SFRP2, STK26, DMPK, G6PD, BAX, TBX3, AFF1, MAF, NRP1, TPR, HCRT, ABL1, FBLN5, PPP3CB, DEFB4A, PARK7, REL,
LGALS7, SMAD2, WNT5A, COL1A2, FCGR1A, AFDN, RNF2, MIR10B, KCNH2, COL18A1, ITGB7, WFS1, EGFR, AGT, TFR2, ORAI1, TNFSF10, HEXIM1, SLC25A6, DYRK1B, EXOG, MPP3, MIR155, NFKB1, CASP2,
HSPG2, C4BPB, INCENP, RPL11, RAPGEF3, XPA, FCGR2A, POU2F1, NEWENTRY, TGM1, P2RX7, NTRK2, TCIM, CERS6, SENP1, S100A12, XRCC5, FN1, SLC2A4, CHGA, PTX3, CHRNA7, PTGS2, TYMS, NFATC2,
CGAS, SEMA3F, ANGPT1, HSPA1B, IL6R, CDT1, HTRA2, BNIP3, TERF2, PTGR1, TARBP1, HDAC4, IFNB1, XBP1, PTPN1, TNFSF15, HNF1B, CDKN1A, MIR7-1, ARHGAP1, TOX3, CD55, SCD, CNR2, MIR630,
MMP8, E2F4, GRK2, CLCA1, GH1, MIR193A, PLEKHG2, SLAMF1, CCL24, MOB2, GNAI1, SST, BIN1, THBD, PTBP1, JTB, VLDLR, CSF3, ZMYND8, MMP2, F5, CXCL14, ALK, PIGR, ADM,
ECE1, DICER1, PER3, KPNB1, PKP3, S1PR2, CD19, FOXG1, CLTC, NFATC1, TGFBR1, LOX, STMN1, LLGL1, IFNL3, CELF1, PECAM1, RLN2, VASP, MIRLET7I, RCAN1, AKAP12, FOXF1, FGF2, PGK1,
GDI1, ITGAM, EPAS1, DUOX2, CCL3, VHL, FXYD2, C1R, SCN2A, NEDD4L, DDX39B, MAD2L1, CCN4, TAF1, KRT8, DCAF7, ROCK2, AHR, IL1B, TEAD4, MIR195, PTHLH, WASF1, RRM2, CENPW,
CLCN3, LOXL1, CXCR4, BMP6, RAP1GAP, MSI1, HSPD1, ULBP3, MIR152, MTDH, MIR96, SERPINC1, SH3KBP1, GCG, SNCA, FGF19, TWIST2, RAB7A, F2R, VCL, GZMH, AGTR2, PLK2, HLA-E, RAMP1,
AXL, GNG2, NCF2, MYD88, ANG, SERTAD3, NQO1, WNT3A, UPF3B, FYN, HIPK2, PTPRG, STIM1, DDIT4, CCKBR, CCNA1, POPDC1, LOC729978, TGFA, ID3, MMP1, TOP1, SLC3A2, SPP1, DNAJC3,
NELFE, NRP2, SPHK1, PAX2, CSH1, SCAP, TFF1, TGFB1, HABP2, TP63, DES, MIEN1, MDM2, ANXA5, ZBTB16, IRF3, HGF, NCF1, ITGB6, NBN, TBK1, RAP1A, FGF23, HP, DRD2,
LMNA, RNASE7, KCNA5, ITGB1, PTGER2, MAP3K5, TGFBR2, ZFP36L1, PPARD, IL19, THBS1, PCSK1, MST1R, HSPB1, MAPT, MAP3K14, SGK3, NECTIN2, CTBP2, NSD2, POU5F1, SERTAD1, KIF14, CXCR3, POLL,
TNFRSF11A, SF3B2, RORA, MUC1, CEBPB, NR4A2, CASP9, PFKFB4, KIF2A, APOH, IGFBP2, JAK1, ARIH2, LPAR1, ICMT, LDLR, BIRC2, MIR217, EGR1, FOS, ADRM1, ENPP2, FA2H, SLC9A1, MIR129-1,
TMSB10, STK38, USP33, IFIH1, TCF7, F2RL2, MIR125B2, GFI1, PER2, TNFSF4, CD48, SERPINB3, MMP9, MIR132, CXCL6, CD28, TLR3, BMPR1A, FGF10, IL12B, ENG, PDCD1, IL6, PRKAG2, SOCS6,
FOXD3, ACAT1, APOBEC3A, DPAGT1, FUT1, TGM3, AIFM2, MIR15B, TNFRSF10C, ALDH1A2, CD83, HMGA1, TIAM1, ACVR1C, LTF, FAU, F12, BMAL1, TIAL1, TRAF2, ATP6V1F, CD99, SECISBP2, IL5, EZR,
ADRB2, PKM, CTSD, TNFSF13B, CX3CL1, BRAF, MIR346, FOXO1, FLCN, FOXL2, MAP2K4, PLAU, TARDBP, MIR17HG, ATF6, RFX1, IL7R, EN1, SELP, AURKC, MYB, DDR2, HOXA10, CASP7, MIR181A1,
GPR68, LIPC, GAPDH, SNAI2, VTCN1, GYPA, UBB, TOPBP1, CPE, ELAVL1, MIR143, IL13, TRPV4, RBP1, GLI1, CTSB, GPER1, TBP, HMOX1, SOCS3, MAPK9, BAD, KDR, CTSS, CDK5R1,
CRKL, IL18R1, MIR4516, CDH2, GADD45GIP1, PRKD1, IL27, CCN1, CAMK2G, SLAMF6, LIF, S1PR1, MAZ, PPARA, APBB1, MBP, NSD1, PLAC1, MIR20A, TAL1, IKBKB, TEAD3, TFAM, HSF1, ANGPTL4,
ZFHX3, HBEGF, NOS3, SMARCA2, HERC2, AZU1, ACHE, SMURF1, PLK3, UIMC1, KLF2, APOE, RDX, CFTR, POLB, HLA-G, SCN8A, VPS53, RSPO1, VIP, HEPACAM, PSMD4, MYOG, RB1CC1, PCNA,
TWIST1, ADRA1D, ITGB5, NKX2-1, CD24, MAPKAPK2, MYCN, ABCC4, TLR5, TPPP, IL23A, MCU, HDAC5, NDRG2, KRT85, SH3BP2, RNF111, BTRC, CCNT1, SAA1, PTH1R, TLR4, WNT10B, SLC16A1, TREM2,
IGFBP3, IFNGR2, BCL2, HSP90AA1, MIF, RAPGEF1, PPP2R5C, A2M, ZNF175, XDH, MAP2, IL31, NAA30, MPO, FGFR3, TPSG1, PFKP, HIF1A, TBC1D2, TRA2B, PROCR, WRN, GPR119, RNF34, NOL3,
MTSS1, MIR18A, CDH11, SPI1, CTF1, GSTP1, FOXM1, PQBP1, CYP17A1, ZEB1, PRMT1, HSPA5, PRKCA, EGR2, ADIPOQ, PIK3R1, RPS6KA3, PRODH, RELB, CNR1, MMP14, STAT5B, GP6, PPARGC1A, MPL,
CCN6, CCND1, TRIM72, TAC1, PDLIM7, KIF11, TCF3, BDKRB2, FABP6, PIK3CG, NAA16, TIPE1, GGCX, DNM1L, RYR1, ITGA2B, CD58, ESRRA, SIRT1, CTBP1, MEG3, CYP27B1, TPO, MIR10A, DPP4,
ABCA1, PRSS8, RNASEL, TRADD, FBXW7, FLT3, IGF2BP1, AIMP1, CD81, IL18, PABPN1, SELE, SKIL, LPA, SOX9, GLRA1, STAT5A, TRA, PDK1, NFAT5, SBSN, SHC1, SMAD5, APOC3, RAN,
DLX4, LITAF, BST2, POLD1, SELL, SEPTIN4, ETV6, NLK, SPATA18, RAF1, PLSCR3, GATA3, MTHFR, ASB2, SLC31A1, KCNH1, SLC6A4, NAPA, HDAC8, HTT, S100A8, MIRLET7A1, CNTF, MIR31, THPO,
CYSLTR1, RUNX1, SOD2, NR2C2, BIRC5, MGLL, LST1, PHB1, BDNF, PIK3CA, MDK, PTPN12, GJA1, TXNIP, PAH, CXCL9, TRPM7, TIFA, STIP1, FHIT, TRAF5, SERPINB4, CYP3A4, ERRFI1, SHH,
EGF, TP53INP1, CD47, GLRX, CLEC2D, AIFM1, HRH2, C19orf33, PDCD4, POLRMT, TLR2, CCDC28A, PRDX6, CDC34, PTPA, GADD45A, TNRC6A, TRPV1, KLK5, ID1, UCN2, IDH2, NOS2, TIGAR, ID2,
SKP2, MN1, CEBPA, TJP1, TP53, CDH1, BAIAP2L1, IFNA1, PTGDR, SFTPC, KEAP1, TRAF7, EIF3G, CYBB, FLT3LG, IL1A, NSFL1C, KCNJ12, SMO, PADI4, TRAF6, RIPK1, APOA2, PTPN6, HOXB7,
GC, NR1H3, VEGFB, IRAK4, MBL2, IL10, CD36, MIR34A, PLA2G4A, PAFAH1B1, MIR410, PFN1, L1CAM, F2RL3, FRS2, CHFR, KDM2B, EP300, RGN, RSF1, CCR6, MIR122, RAB11A, CADM1, CXCL10,
ERBB4, HTR2A, LRP1, MS4A1, MICA, CTAG1B, EGLN3, VCAM1, CDK11B, GP1BA, BBS10, MSN, ETS1, PTPN13, LGALS2, MFN1, PKD1, HLA-B, LILRB4, INHBA, CCR5, APCS, FHL2, PRMT3, PDGFB,
TXN, MIR191, MPPED2, PRF1, DSG3, TFAP4, SORL1, THY1, CCR2, IL2, JUN, MAFA, DDIT3, MSX2, GULP1, GATA2, PAX3, CX3CR1, SREBF2, TNF, UGCG, PRLR, GDF7, CD69, GPNMB,
OTX1, NUCLEOLIN, MLLT3, AURKB, CD163, TIMP3, FOXP3, DEFA1B, MAPK11, KCNK5, ITGAV, MIR494, CYLD, CLOCK, PRG4, UBE2N, NOS1, LRP5, CTTN, MIR15A, ATP1A1, NFKBIA, PRKCB, DRAP1, KAT5,
LLGL2, IL17A, LEP, P2RX4, FIGN, DAPK1, WAS, CACNA1A, TAP1, SCGB3A2, FMNL1, ATP7A, TNFSF12, GRB10, JAK3, RHO, NMU, TNC, ROR2, XPO1, CASP3, NDP, TF, SET, NR5A2,
NR2E1, MIRLET7B, ENDOG, ABCA3, ANO6, ATM, CXCR2, TAF4B, TNFRSF11B, CDKN1B, PTN, DAND5, FIS1, CD34, IL36G, IFNGR1, PTAFR, NNMT, CCNE1, ZBTB17, MMP13, POU3F2, ESPL1, PMS1, YY1,
UMOD, AICDA, GAS6, TSPO, CTLA4, MALT1, ADAR, CAMK2D, BAG1, HLA-DRA, ROS1, JUP, EIF2AK3, B2M, MIR29C, TFF2, PML, IL21, NR1H2, PLD2, NAMPT, MIR145, PLA2G6, APOL6, KMT2D,
CA9, CDK4, CSNK2A1, TFAP2B, NTN4, APOB, ANGPT2, PCBP2, KAT2B, CTCF, ICAM1, TAP2, TOPORS, BMP7, DOK5, BRCA2, H2AX, TRIM28, WWC1, EFNA1, CCL16, NUCB1, PLAC8, TPM1, HAMP,
KHK, CDKN2B, AUP1, AQP3, MIR874, CD2, SDC1, RASGRF1, KMT2A, SERPINF1, ROCK1, BUB1B, SLC25A37, EPHB6, GJB1, MIR21, ENPP1, PRKD2, FGFR1, EEF2, E2F3, CYP3A5, EHMT2, GATA6, PDGFC,
TNFRSF13B, SOX2, CCL5, IL24, PTGER4, CLIC1, WWOX, PIK3CB, RFFL, DEFB1, ATF3, ESR1, KLK4, DPF3, AGER, CSNK1D, FLNA, TGFBI, FGF1, PURA, HSPB2, NACC1, LDLRAP1, CDC6, CTHRC1,
CREBBP, TRPM8, NEFL, MDM4, IBSP, ITM2B, CRP, ICOS, COMT, IL6ST, HNRNPA1, CXCL11, CASP4, ELANE, PLA2G1B, SLC4A1, OPRM1, MYBL2, HPX, CBX5, NINL, SYK, IRF1, APOL1, MAPK8,
STAT6, CSK, ALAS2, TRPM2, CDX2, TXNRD1, JDP2, FASLG, DKK3, EN2, CD80, LGR5, MT-CYB, SPECC1, PMS2, ARF1, MIR137, TSHB, GPR55, NF1, CLDN7, PTEN, FOXA3, KPNA2, F2,
EPS15, MIR125A, DACT1, MIR150, TLR8, PF4, KIT, FOXO6, HSPA1A, JAK2, NEDD9, FOXO4, OPA1, MIR633, CETP, MIR30C2, CLCN5, PRNP, MIR449A, CYP2A6, FUBP1, YTHDC1, F8, MAGEB2, ATP5PF,
NPHS1, EDNRA, GNB1, MIR330, POLR2A, CYP1B1, MKNK1, PRKCD, KLRC1, AMBP, GDF2, TPM2, CDH3, PYCARD, LCN2, CCL18, TYRP1, INSM1, CD40LG, LOXL2, TRPV2, CAPG, IL22, EGR3, VAPB,
SIN3A, IL3, HDAC6, CD74, CD274, TICAM1, PGR, CYCS, ASF1B, KLRB1, AGTR1, DNASE1, SPARC, BID, SRSF9, NR0B2, LIMA1, IL11, APOBEC3B, PLTP, PLK1, NOTCH2, NCOA1, AFP, IGFBP5,
PRDM1, RBCK1, MVP, HDGFL3, IRAK1, TNFRSF10A, MIR221, DNMT3B, MAP2K1, BBC3, HSD11B1, HCFC1, PLA2G5, LRRK2, EDN1, SOCS1, CCL20, GPBAR1, CASP8, WNT1, TNFRSF21, UTS2, SREBF1, ATG14, FCER1A,
SLC6A2, NFE2L2, MSTN, PAEP, KNG1, CYP19A1, NPM1, CXCR1, GLS, ALOX15, PDE5A, CCL19, PLAUR, IQGAP1, MLH1, PSG1, SMAD1, ABCC6, CLEC2A, GSK3B, ACLY, TMPRSS11D, AREG, HRH4, MRC1,
GZMB, MAGEA4, MIB1, MIR100, SPTA1, RHOA, TNFSF11, PCP4, AATF, ITK, CDH4, ITGA3, AMPD3, ARF6, APEX1, INS, ZG16B, PDCD2, ECHS1, CLEC7A, RAB1B, SRI, UCHL5, KCNA3, XPC,
PPP2CA, GADD45B, APP, LSM4, ASIC1, CD46, EPHA2, TNIP1, CDK1, RPS6KA5, B3GNT5, CRH, BNIP2, MTA1, TSC2, ABCG1, CXCL16, TNFAIP3, PLK4, CCL21, CD40, SDC2, NRAS, IL17RB, MIR29B1,
MOG, HMGA2, UHRF2, NPY1R, XRCC6, DHX9, SNAI1, SMARCD3, FOXA2, CSNK2B, RRM1, MUC2, ANXA2, S100A4, ITGB3, EPB41L3, MECP2, PROS1, ERCC1, MALAT1, SLAMF7, BMI1, ZFYVE27, POLA1, CFP,
RRAD, MAT2B, MIR155HG, NRG1, KALRN, CCL11, PTK2, VASH1, TGFB3, ST3GAL4, MIR148B, DIABLO, MIR16-1, FBXW5, SLIT2, CCL7, IAPP, NOTCH1, MAPK14, PTGDS, KRT7, LRP6, ADAM17, CYP1A2, TNFSF14,
STXBP3, QKI, EBI3, F10, CSF1, ST8SIA1, TMSB4X, PLAT, SRF, APLN, MIR29A, CLU, ISG15, MIR181A2, PCDH11Y, CAMP, MIR200A, TMPRSS2, CD1C, MAP3K11, RAC1, SCN3B, TCIRG1, PLIN2, PTGDR2,
BCAR4, ASF1A, VNN2, CRYAB, ITGA5, PTPRH, SRC, IFN1@, FCGR3A, PDHX, MIR222, RPL19, CTSL, SCGB1A1, HSP90AB1, SIX1, IGF1, KLRD1, HHIP, PRKACA, RB1, PLSCR1, MIR1-1, CRLF2, F13A1,
TPT1, ADHFE1, MIR196A1, MIR205, PRKAA2, PRMT5, ITSN1, TNFRSF9, RPS6KB1, FGL1, BCL2L1, RARB, TAF4, STS, FUS, NLRP3, PRKACB, CDKN2A, TBC1D9, KCNIP3, VWF, RET, BCAT1, AQP2, CDC25A,
MAD2L1BP, TLR9, LEPR, ATF2, KCNJ2, IKBKG, MIR196B, COMP, DDR1, VEGFA, TLN1, SMURF2, ALOX5, EIF4E, SCNN1A, GNA12, FLOT1, INPP5D, BTG2, MIR7-3, DNAJB4, SCG2, CXCL1, VDR, KCNIP1,
STAT1, ERCC4, ITGB4, BCL3, TLX1, NES, MAVS, STING1, HLF, GAB1, NPC1L1, ZAP70, SMAD4, TIMP1, SMG6, HLA-DQA1, MIR125B1, HDAC1, PAK2, PARP1, TFPI2, CD244, RACGAP1, FOSL2, SOD1,
EMP2, LRP10, DEFB103B, VRK2, BAK1, ADRB3, IGF1R, CXCL8, HDC, STK11, PXN, USP14, PACS1, MGAT5, UCN, SS18, OSMR, FAM110C, BECN1, RIGI, ITGA1, FASN, PRTN3, PIGF, AURKA,
GNAQ, MUC5B, CREM, SLC25A23, MYC, MAP3K1, TAOK1, LPXN, RGS3, BSG, EPX, LUM, MIR212, RELA, SAMHD1, REST, CD82, TCF7L2, UBE2R2, DOCK3, ATF4, DBI, NR1H4, CAV1, BBS12,
AKT1, CASP6, EEF1A1, GBF1, FKBP3, MIR375, ANGPTL3, AVPR2, ZP1, BAG6, FBXO8, EXO1, CDH5, CBFB, CCR7, PGF, F7, NGFR, REPS2, ANGPTL6, PPP1R9B, ATP6V0C, RABEP1, KLF10, FUT4,
IL17F, CCL2, TRPA1, YBX1, NR4A1, CRABP2, DEFA1, EWSR1, KLRK1, PAK1, NFKB2, CASP1, NR3C1, MARK2, RECK, BAMBI, DNM2, BRF1, IL18RAP, MAGEB1, WEE1, ODC1, SEPSECS, ING4, SCO2,
GJB2, LPAR3, ADIPOR1, CDC7, FGFR2, S100A11, SRSF3, S100A9, SGK1, CAMK2B, PTPN2, GCLC, PTH, FGF8, PNCK, AR, PRKCZ, CDC20, RNASE3, LRP8, PMAIP1, SFTPA1, MTR, CYP11A1, CNOT1,
KCNJ1, KRAS, PLCB3, GDF15, KLK1, EZH2, MIR518B, C3, RTN3, PIN1, RAPGEF2, FHL1, TNFRSF17, DISC1, CIB1, SLC29A1, NCOA2, NAB1, ARG1, LGALS3, NAA35, TYR, UHRF1, ADAM10, KRT35,
USP18, MRTFA, DCX, C1QBP, CAMK2A, CETN2, HRAS, CHIT1, DAB2, BAG4, PRKCH, ID4, FXN, TRL-AAG2-1, LGR4, SLC16A7, PDCD6, IL9, APC, UCP1, MUC5AC, PTPMT1, IL33, DIRAS3, PTMA,
ZNF143, PMP22, RPS27A, TNFSF13, IDO1, FLI1, ABI1, RTN1, SLC20A1, LSR, OLR1, CCN3, S1PR5, MIR608, YWHAZ, AHSG, TRAF3, TFAP2C, PER1, GHSR, AKT2, FLT4, IFNG, HTATIP2, UCHL1,
BGN, MAP2K6, HSPB8, UPK1A, HIP1R, SERPINE1, SALL1, PRKCSH, RAD51, PROM1, OCLN, MIR27A, ABCC1, DNMT1, ADORA2A, CLDN4, MIR17, UGT2B4, KAZN, CCN2, PADI2, EIF2AK2, SOX7, F3, TNFRSF4,
DRAM1, PRL, RGCC, MMP12, BIRC6, TTN, ITGB2, CSF1R, CFLAR, FLOT2, MIR141, KLF4, KHSRP, GLS2, DNAJA3, PTGFR, BACE1, OTX2, PPP1R15A, CKM, CDC14B, KMT2B, FAT1, BLID, NUMB,
HSP90AA2P, RALB, TEK, AQP8, IRS1, P2RY2, CBX1, MIR146A, P2RY1, LDHA, PTK2B, ZIC1, RUNX2, RBM3, ECT2, THEM4, BCL2A1, TWF1, DKK1, BARD1, LPIN1, HHEX, NOD2, CYP1A1, DNA2,
EFNB3, KIR2DL4, F2RL1, RECQL, CCNB1, CITED1, ACTA2, TSLP, CTNND1, PTPN11, NTRK1, APOA1, RHEB, NEUROG1, PFKFB3, SH2B3, RUNX1T1, MIR210, PRKCQ, STT3B, NUP62, OSM, LRFN5, HOXB1, FLT1,
DAXX, KLK3, NTS, YWHAB, FGF7, ULBP2, CREB1, NFX1, IFNL1, EPCAM, TRIM38, MAPK3, NUP98, INSR, MAP2K7, SCRIB, ZP4, ATR, CALCA, SOST, RPL41, APAF1, ZNF350, TIA1, CXCL17,
PGAM5, MIR128-2, RALBP1, MAPK7, IKBKE, IFT88, XIAP, NAB2, PROKR1, AQP1, MIR196A2, LAG3, TNNI3K, ILK, HFE, GPI, PTCH1, GSDME, CSF2, E2F1, MIR208A, MIR106A, CENPB, GFOD3P, STUB1,
ACO1, MUC8, XAF1, RNASE1, GNLY, CYP2E1, ULBP1, AXIN1, CASP10, LTBR, IKZF1, IL32, NANOS1, GABRE, NCOA3, POSTN, HSPA8, ST6GALNAC1, CSNK2A2, MZF1, SQSTM1, GIP, EBAG9, DUX4L1, ADORA1,
CASR, MIR128-1, NR3C2, TMBIM6, MAP1LC3A, MC2R, ANXA1, KISS1, PDPN, EEFSEC, HOXA9, NDN, MUC4, IL4, UCP2, MIR183, BMP4, PRPF19, RPSA, PLXNB1, HAX1, CFL1, FAS, SFRP1, TRO,
IL1RN, MET, H3-4, NR1I2, MMP3, MSR1, FGF14, NSG1, SDC4, IGF2, IL17RD, SPRY1, HNRNPL, SMARCA4, CISH, HMMR, TFAP2A, BCL10, NTSR1, EPHB1, SRSF1, ASS1, MIOX, FXYD1, AXIN2,
BCAR1, MCM2, ITGB8, SNRPE, KLK11, CTSG, MYF5, PLAGL2, KRT81, FTO, NR1I3, IL2RA, RARA, MMP7, NOTCH3, NPPB, LGALS3BP, CBS, FBN1, P2RY12, MIR26A1, RBP4, ITGA6, ELK1, PPIA,
NOLC1, TTR, RICTOR, P2RX1, ING1, MIR148A, RPTOR, IL12A, GAST, BCAR3, ACACA, MUC16, SOX4, PRKAA1, DEPDC1, ITGA4, WT1, ERBB2, BIRC3, FZR1, MCL1, YWHAG, ARHGEF6, MLST8, PSEN2,
CD44, CCR3, CDK2
